# ZNF708 (zinc finger protein 708)

Organism: Homo sapiens
Source: ChEA3 tissue library, all tissues
Content: genes co-expressed with the factor in samples of this tissue

Co-expressed genes (300):
MLLT11 SIAH3 CTA-246H3.11 MAGEL2 PCDHA14 TRBV26OR9-2 PRDM5 LCORL SLITRK6 GNG2 CXADR ZNF658 POLHP1 FNBP1L ATAD1 ZNF713 HSDL1 PCDHB2 ZNF891 ZNF292 ZNF254 NUDCD2 PTBP2 CCDC90B ZBTB8B
OR51K1P MARCHF6 SMARCE1 ZNF442 USP33 ZNF112 AMN1 WSB1 TCEAL7 KIF3A GABRB3 STMN1 MRFAP1L1 HDAC9 SANBR HDAC2 ZNF714 MCIDAS SRP9 ATF7IP OR51I1 GDAP1 NREP RPS23P5 AK3P3
GSTA4 ZNF124 TUBA1A TMEM169 C16orf96 GABRG3 SOX11 RO60 ZNF300 ZNF737 REEP1 RCN2 ZNF674 ZNF841 LHX8 VN1R76P ZNF790 KLHL9 ZNF770 TBC1D32 MSMO1 SSBP2 SLC16A14 ZNF234 YWHAQ
CRYZL1 UBE2V2 RTN1 ZNF382 ST8SIA2 RP5-1000K24.2 CNOT7 CCNJ PCDHA9 ZNF33A CALM2 ZNF226 ATAT1 ZNF286A INA ZNF260 MORF4L1 CTC-338M12.13 ZNF404 APC LRRC49 VEZT ZNF611 ZNF529 RP11-307A17.2
DCUN1D1 ZNF197 CEP170 TTC3 VBP1 DNAJC24 MAPK8 MTRNR2L12 HNRNPDL C18orf32 PFN2 ZNF334 KMT2E KIFAP3 TCF23 FZD3 ZNF814 MAP2 JAKMIP2 ATRX MRPL42 PCDHA10 DCTN6 LINC02210 TM2D3
ZNF25 ANKRD12 HSF2 ANAPC4 ASF1A DSEL PCDHA4 MAP1B ZNF286B PSPHP1 ZNF791 ACTR10 RP11-317B7.2 FBXL2 RBMX2P5 ZNF253 SPAST FGF13 C17orf75 CXADRP1 RUFY3 ZNF738 BTF3L4 DDX5 GGT3P
LYRM7 BIVM ZNF84 SCOC ZDHHC17 TYW5 ZNF527 IFT81 WDR73 RBBP4 ZNF567 PAIP2 TMSB15A SLC30A2 UBE2Q2P2 TP53BP1 TUBB2B BEX4 MCF2L2 REM2 ZNF780B ZNF347 TIA1 ZDHHC15 RP11-217O12.1
DCC GGT2P AP006285.1 AP006285.2 CBX5 SHLD3 ZNF37BP RP11-484L7.2 TCEANC2 RAB2A KLHL7 MBD5 N4BP2 ASPA CRMP1 PGAP1 HACD3 DNAJC18 GPR82 ANKRD36 ASB3 PDE6A KLC1 RBBP4P1 FEZ1
RP11-153M7.3 AL365202.1 ZNF397 CCSER1 C12orf76 ZNF675 RP11-798G7.4 ORC4 RANBP6 HNRNPH2 TERF2IP PHYHIPL CNTNAP2 FAM13C SRP14 AP4S1 MED17 ZNF93 LCOR C4orf36 NYAP2 ZC2HC1A ZNF462 OLA1P3 CCDC82
SMIM15 WASF1 MOB4 GET1 SIKE1 EIF4EP2 TMEM106B TMEM213 MAPK10 PAFAH1B3 PRR4 ZNF667 PJA1 SLC9A4 IZUMO2 RFX3 ZNF677 DISP2 AC007906.1 TRO ZNF195 RP11-995C19.2 PAPOLG FAM221A RP11-111F5.2
MARCKS WNK3 TMEM116 ZNF793 DUSP12 OR7D2 PPIP5K2 LDHAL6CP RNFT2 GPRASP3 BAZ2B TET1 KIAA1586 ODF2L CTD-2266L18.1 SP4 POU5F1P4 ZNF431 ELAVL2 ANKRD46 RPAIN ZFHX4 SPAG16 AASDHPPT CD24
BLCAP MCPH1 PJA2 EIF1B PCGF6 ARMH4 HTN1 ZNF486 MBIP KRT18P23 GLUD1P3 ZNF248 ZNF460 PAPSS1 AC007326.1 RP11-111M22.2 DNAH10OS FXYD6 CTC-281F24.3 ZNF138 HDX ZNF8 ABI2 FER ADRA1A
